GBA2 (Homo sapiens): relations recorded in curated interaction databases

GBA2 interacts with AFG3L2 (IntAct/BioGRID) [PMID 26496610]; APP (BioGRID) [PMID 21832049]; ATP2A1 (BioGRID) [PMID 34079125]; BAG5 (IntAct/BioGRID) [PMID 26496610]; DERL1 (BioGRID) [PMID 34079125]; DPEP1 (BioGRID) [PMID 33961781]; EMD (BioGRID) [PMID 34079125]; HSD17B11 (BioGRID) [PMID 34079125]; ILVBL (IntAct/BioGRID) [PMID 26496610, 28514442, 33961781]; LAMTOR5 (IntAct/BioGRID) [PMID 26496610]; MRPL44 (IntAct/BioGRID) [PMID 26496610]; MRPS22 (IntAct/BioGRID) [PMID 26496610]; MTNR1A (IntAct/BioGRID) [PMID 26514267]; OTULINL (BioGRID) [PMID 31056421]; PCNA (IntAct) [PMID 26030842]; PPFIA1 (IntAct/BioGRID) [PMID 26496610]; RDH13 (BioGRID) [PMID 33961781]; SEC61B (BioGRID) [PMID 34079125]; SKAP2 (BioGRID) [PMID 33961781]; SRP68 (IntAct/BioGRID) [PMID 26496610]; TMEM216 (IntAct/BioGRID) [PMID 26638075]; TMT1A (BioGRID) [PMID 34079125]; TOP3B (BioGRID) [PMID 35748872]; TRIM67 (BioGRID) [PMID 36215168]; VPS13C (BioGRID) [PMID 33961781].